Organism: Homo sapiens
Source: Human Phenotype Ontology gene annotations

Genes with this phenotype in their diseases (28):
- FAM177A1 (family with sequence similarity 177 member A1): neurodevelopmental disorder with white matter abnormalities and gait disturbance (OMIM:621152, 3/3)
- GNB2 (G protein subunit beta 2): neurodevelopmental disorder with hypotonia and dysmorphic facies (OMIM:619503, 1/12)
- GIGYF2 (GRB10 interacting GYF protein 2): Hereditary late-onset Parkinson disease (ORPHA:411602, occasional)
- FEM1B (fem-1 homolog B): neurodevelopmental disorder with behavioral, ear, and skeletal abnormalities (OMIM:621263, 1/1)
- MAOA (monoamine oxidase A): Brunner syndrome (OMIM:300615)
- SGSM3 (small G protein signaling modulator 3): autosomal recessive intellectual developmental disorder 84 (OMIM:620401, 2/13)
- MED12 (mediator complex subunit 12): intellectual developmental disorder, X-linked, syndromic, Lujan-Fryns type (OMIM:309520)
- ZFX (zinc finger protein X-linked): intellectual developmental disorder, X-linked, syndromic 37 (OMIM:301118, 1/18)
- DNAJC13 (DnaJ heat shock protein family (Hsp40) member C13): Hereditary late-onset Parkinson disease (ORPHA:411602, occasional)
- CACHD1 (cache domain containing 1): Davis-Wells syndrome (OMIM:621566, 1/1)
- VPS35 (VPS35 retromer complex component): Hereditary late-onset Parkinson disease (ORPHA:411602, occasional)
- RNU5B-1 (RNA, U5B small nuclear 1): neurodevelopmental disorder with seizures and joint laxity (OMIM:621302, 1/3)
- TRA2B (transformer 2 beta homolog): Ramond-Elliott neurodevelopmental syndrome (OMIM:621421, 1/9)
- EIF4G1 (eukaryotic translation initiation factor 4 gamma 1): Hereditary late-onset Parkinson disease (ORPHA:411602, occasional)
- NAV3 (neuron navigator 3): neurodevelopmental disorder with poor or absent speech, dysmorphic facies, and behavioral abnormalities (OMIM:621182, 1/10)
- KDM5C (lysine demethylase 5C): intellectual developmental disorder, X-linked, syndromic, Claes-Jensen type (OMIM:300534)
- SMARCA2 (SWI/SNF related BAF chromatin remodeling complex subunit ATPase 2): blepharophimosis-impaired intellectual development syndrome (OMIM:619293, 2/13)
- SNCA (synuclein alpha): Hereditary late-onset Parkinson disease (ORPHA:411602, occasional)
- OPHN1 (oligophrenin 1): intellectual developmental disorder, X-linked, syndromic, Billuart type (OMIM:300486, 1/5)
- GBA1 (glucosylceramidase beta 1): Hereditary late-onset Parkinson disease (ORPHA:411602, occasional)
- LRRC7 (leucine rich repeat containing 7): autosomal dominant intellectual developmental disorder 77 (OMIM:621415, 3/3)
- LRRK2 (leucine rich repeat kinase 2): Hereditary late-onset Parkinson disease (ORPHA:411602, occasional)
- POGZ (pogo transposable element derived with ZNF domain): intellectual disability-microcephaly-strabismus-behavioral abnormalities syndrome (OMIM:616364, 10/13)
- GATAD2B (GATA zinc finger domain containing 2B): Severe intellectual disability-poor language-strabismus-grimacing face-long fingers syndrome (ORPHA:363686, occasional)
- PPP2R5D (protein phosphatase 2 regulatory subunit B'delta): Houge-Janssens syndrome type 1 (ORPHA:457279, frequent)
- KMT2A (lysine methyltransferase 2A): Wiedemann-Steiner syndrome (ORPHA:319182, frequent)
- PUF60 (poly(U) binding splicing factor 60): 8q24.3 microdeletion syndrome (ORPHA:508488, occasional)
- CNTNAP2 (contactin associated protein 2): CNTNAP2-related developmental and epileptic encephalopathy (ORPHA:163681, occasional)

Phenotype: Low frustration tolerance
The feeling of frustration can be defined as an emotional reaction that occurs when a desired goal is not achieved. Frustration intolerance is defined as an age-inappropriate response to frustration, characterized by crying or temper tantrums in children, or aggressive or other maladaptive behaviors.
Identifier: HP:0000744
Synonyms: Intolerance to frustration
Parent terms: is a Abnormal affect regulation; is a Impairment in personality functioning
